# G415

Organism: Homo sapiens
Source: Enrichr library DepMap CRISPR GeneDependency CellLines 2023
Set type: genes whose CRISPR knockout reduces the fitness of a cancer cell line
Resource: https://depmap.org/

Genes (462):
AAAS, AARS2, ABHD17A, ACACA, ACSL3, ADAM11, ADAT3, ADRM1, ADSS2, AHCYL1, AHNAK, AIFM1, AIP, ALX3, AMY2A, ANKRD17, AP2B1, APOC1, APRT, ARHGAP1, ARHGAP11A, ARHGEF7, ARL8B, ARMC5, ARPC2,
ATAD5, ATF7, ATIC, ATP5ME, ATP5MG, ATP5PF, ATP5PO, ATP6V0A1, BAP1, BECN1, BICDL2, BOLA3, BRAF, BRAT1, BRCA1, BRCA2, BRD7, BRD9, BRI3, C1D, C1orf52, C1QBP, C2CD4D, C3orf38, CA5A,
CACNB3, CAD, CADM4, CAMLG, CARM1, CCDC12, CCDC137, CCDC51, CCDC6, CCP110, CD2BP2, CDC25A, CDK5RAP3, CDK6, CDS2, CEPT1, CERS2, CHKA, CHTF8, CIRSR, CLCC1, CLK2, CMIP, CNFN, CNN2,
CNOT9, COA5, COASY, COX5B, COX6B1, COX6C, COXFA4, CPAMD8, CRIPT, CRK, CTDNEP1, CWF19L1, CYB561D1, CYB5B, CYB5R4, DCPS, DCTN1, DDN, DDX43, DHODH, DHX29, DHX30, DHX35, DICER1, DLST,
DMRTC2, DNAJA1, DNAJB6, DNLZ, DPH1, DPH2, DPY19L2, DPY30, DUXA, EARS2, EFR3A, EHMT2, EIF4E2, ELAVL1, ELF2, ELMO2, ELOF1, EMC1, EMC4, EMC6, EPC1, EPC2, EPOP, ESCO2, ETS1,
EXTL2, FAAH, FAM25A, FAM50A, FASN, FBLIM1, FBXL12, FDFT1, FERMT2, FLII, FMNL1, FOSL1, FPGS, FUBP1, FZR1, G6PD, GART, GCSH, GET1, GFM1, GLRX5, GLS, GMNN, GNPNAT1, GPATCH1,
GPI, GZMH, H2BC3, H3-4, HAO2, HAP1, HAPLN2, HEMK2, HIKESHI, HK2, HNRNPA1, HSD17B10, IDH3A, IMPDH2, INPP5A, INTS14, INTS15, IPPK, ITGAV, ITGB5, JTB, JUN, JUNB, KCND3, KCTD10,
KDM8, KDSR, KHSRP, KIAA1143, KIF18B, KLF6, KRAS, KRT31, KRT33A, KRTAP4-3, KRTAP4-8, KRTAP5-1, KXD1, LAMTOR4, LARP1, LEMD2, LENG1, LENG8, LIAS, LIG1, LSM12, LUC7L2, MAP1LC3B, MAP2K3, MAPK1,
MAPRE1, MBTPS2, MED10, MED24, MED25, METTL1, METTL15, MGLL, MIOS, MIPEP, MORC2, MPHOSPH8, MRE11, MRPL12, MRPL14, MRPL18, MRPL20, MRPL23, MRPL24, MRPL28, MRPS25, MRPS35, MRPS6, MRPS9, MTHFD1,
MZT2A, NACA2, NAF1, NAMPT, NASP, NCKAP1, NCOA4, NEDD4L, NFKBIE, NFRKB, NME2, NMNAT1, NR2C2AP, NRDC, NSRP1, NSUN4, NUDT16L1, NUP188, NUP35, NUP58, NUTM2A, ODR4, OLFML3, OR1E2, OR7G3,
OTUD5, PABIR1, PAK2, PAQR6, PARN, PARS2, PAXIP1, PBX2, PCNT, PCNX3, PDCD2L, PDCD6, PDCL3, PDE4D, PFAS, PFDN4, PFKFB4, PGM3, PGP, PHF12, PIAS1, PIGH, PINX1, PITRM1, PLEKHM1,
PMVK, PNISR, PNKP, POLG, POLR1G, POLR3D, POM121, POT1, PPA2, PPCDC, PPP1R1A, PPP2R2A, PRAMEF18, PRCC, PRDM10, PRDX1, PRKAR1A, PRKCE, PRKRIP1, PRMT3, PRORP, PRRC2A, PTBP1, PTDSS1, PTK2,
PTMS, PTTG1, PUS3, PXN, PYM1, QRSL1, RAB5C, RAB6A, RAB7A, RAF1, RANBP3, RAPGEF1, RARS2, RASA4, RBBP7, RBM12, RBM15, RBM5, RBSN, RCC1L, RCE1, RELA, RFK, RGP1, RHOA,
RICTOR, RIPK3, RNF123, RNF168, RNF40, RPIA, RPRD1B, RPRD2, RRAGA, RRAGC, RSPH9, RSRC2, RTRAF, RTTN, SAMHD1, SAP130, SCAF1, SCNM1, SCRIB, SDHA, SDHAF2, SDHB, SEPHS2, SETDB1, SHOC2,
SINHCAF, SIVA1, SLC25A1, SLC25A22, SLC25A38, SLC25A5, SLC38A2, SLC39A10, SLC3A2, SLC4A1AP, SLC4A7, SLC7A5, SMARCD1, SMIM3, SMPD4, SMS, SNRNP48, SP1, SPMAP1, SPNS1, SPRING1, SPTSSA, SREBF1, SREBF2, SRRD,
SRRM2, STAMBP, STRIP1, STXBP3, SYNCRIP, TADA2A, TAF1D, TAF5L, TAF6L, TBC1D28, TECR, TEDC1, TEDC2, TEN1, TGFBRAP1, THAP5, THOC6, TIMM17A, TIPARP, TKT, TLN1, TM2D2, TMEM11, TMEM201, TMEM41A,
TMSB10, TMX2, TNPO1, TPM2, TPM4, TRAF2, TRAPPC13, TRIM46, TRIR, TRMT61A, TSEN34, TSLIG3B, TSPYL5, TTC24, TUBB4B, TUBD1, TUBE1, TUBG2, TWNK, TXNL1, TXNRD1, UBA5, UBAP2L, UBE2V1, UBE3D,
UBIAD1, UBR5, UCHL5, UFC1, UFL1, UFM1, UMPS, UROS, USE1, USP18, VEZT, VKORC1L1, VPS16, VPS36, VPS39, VPS45, VPS4A, VPS52, VPS53, VPS54, VPS8, WAC, WDR73, WWTR1, XRCC2,
YPEL1, YPEL3, ZC3H10, ZC3H13, ZFC3H1, ZFX, ZNF143, ZNF217, ZNF468, ZNF593, ZNF622, ZRANB2
